Disease: nephrotic syndrome type 24
Species: Rattus norvegicus
Database: Alliance of Genome Resources disease annotations
Description: A familial nephrotic syndrome characterized by onset of proteinuria and hypoalbuminemia in early childhood, although onset in the second decade has been reported. that has material basis in homozygous or compound heterozygous mutation in the DAAM2 gene on chromosome 6p21.
Identifier: DOID:0061194
Synonyms: DAAM2-RELATED CONDITION; NPHS24
Parent terms: is a autosomal recessive disease; is a familial nephrotic syndrome
Evidence codes: IEA electronic annotation

Associated genes (1):
- Daam2 (dishevelled associated activator of morphogenesis 2): implicated via orthology, IEA based on DAAM2 (Hsa)
